Stroke, Lacunar
Mus musculus, miEAA, MNDR mature

microRNAs (3):
- mmu-miR-339-5p
- mmu-miR-29b-2-5p
- mmu-miR-19b-3p
